Organism: Sus scrofa
Source: Gene Ontology annotations
Aspect: biological process
Evidence codes: IEA electronic annotation

Genes annotated directly (1):
- FGF10 (fibroblast growth factor 10): involved in, IEA

Further genes annotated to more specific terms (3):
- TGFB1 (transforming growth factor beta 1)
- TGFB2 (transforming growth factor beta 2)
- TGFB3 (transforming growth factor beta 3)

GO term: salivary gland development
The process whose specific outcome is the progression of the salivary gland over time, from its formation to the mature structure. Salivary glands include any of the saliva-secreting exocrine glands of the oral cavity.
Identifier: GO:0007431
Parent terms: is a gland development; part of exocrine system development
Child terms with annotated genes: salivary gland morphogenesis (3)
